ribophagy
Canis lupus familiaris, Gene Ontology annotations

The selective degradation of mature ribosomes by macroautophagy.

Identifier: GO:0034517
Parent terms: is a macroautophagy
Aspect: biological process
Evidence codes: IBA biological aspect of ancestor; IEA electronic annotation

Genes annotated directly (1):
- RB1CC1 (RB1 inducible coiled-coil 1): involved in, IBA; IEA
